GO term: inositol phosphate catabolic process
Species: Nakaseomyces glabratus CBS 138
Database: Gene Ontology annotations
Description: The chemical reactions and pathways resulting in the breakdown of an inositol phosphate, 1,2,3,4,5,6-cyclohexanehexol, with one or more phosphate groups attached.
Identifier: GO:0071545
Synonyms: inositol phosphate breakdown; inositol phosphate catabolism; inositol phosphate degradation
Parent terms: is a inositol phosphate metabolic process; is a polyol catabolic process; is a organophosphate catabolic process
Aspect: biological process
Evidence codes: IEA electronic annotation

Genes annotated directly (1):
- CAGL0L04422g: acts upstream of or within, IEA
